GO term: retromer complex
Species: Candida tropicalis MYA-3404
Database: Gene Ontology annotations
Description: A conserved hetero-pentameric membrane-associated complex involved in retrograde transport from endosomes to the Golgi apparatus. The budding yeast retromer comprises Vps35p, Vps29p, Vps26p, Vps5p, and Vps17p. The mammalian complex shows slight variation in composition compared to yeast, and comprises SNX1 or SNX2, SNX5 or SNX6, VPS26A or VPS26B, VPS29, and VPS35.
Identifier: GO:0030904
Parent terms: is a membrane protein complex; part of endomembrane system
Child terms with annotated genes: retromer, tubulation complex (1)
Aspect: cellular component
Evidence codes: IEA electronic annotation

Genes annotated directly (2):
- PEP8 (retromer subunit): part of, IEA
- VPS17 (retromer subunit): part of, IEA
